Organism: Homo sapiens
Source: miEAA, NPInter precursor

microRNAs (1):
hsa-mir-26a-1

microRNA set: BTBD9
